Disease: arthrogryposis multiplex congenita-3
Species: Homo sapiens
Database: Rat Genome Database disease ontology annotations
Description: An arthrogryposis multiplex congenita that is characterized by decreased fetal movements, hypotonia, variable skeletal defects, including clubfoot and scoliosis, and delayed motor milestones with difficulty walking and that has material basis in homozygous or compound heterozygous mutation in the SYNE1 gene on chromosome 6q25.
Identifier: DOID:0080979
Synonyms: AMC3; AMCM; arthrogryposis multiplex congenita 3, myogenic type; arthrogryposis multiplex congenita, myogenic type
Parent terms: is a arthrogryposis multiplex congenita
Evidence codes: IAGP association of genotype and phenotype

Genes annotated directly (1):
- SYNE1 (spectrin repeat containing nuclear envelope protein 1): IAGP from ClinVar; IAGP from OMIM; IAGP from ClinVar PMID:18414213; 1 more
